Organism: Homo sapiens
Source: Harmonizome dataset Allen Brain Atlas Adult Human Brain Tissue Gene Expression Profiles
Set type: tissue
Association: gene-tissue associations by differential expression of gene across tissues
Measurement: gene expression by microarray

High expression (164):
CHIT1, MFGE8, NPBWR2, ASPDH, H1-6, LINC00470, KCNA2, OSBPL7, DTNB, SOST, SERINC3, PRNP, PSMD2, PAH, UBQLN4, DUXAP10, UBL4A, ETV4, ST3GAL3, AQP4-AS1, TBC1D7, GNA15, METAP1, PICK1, SARS2,
USP19, HECA, ZBTB7C, PCARE, CALML6, EXOC8, UBD, PNMA1, PPP5C, AARS1, SRP68, FBXO45, SOWAHB, ZER1, METTL21A, TESK1, CCDC7, DDX42, SULT4A1, ADTRP, HNF4A, ZNF7, ANKRD46, NKPD1, GSK3B,
PRDM15, MYBPC1, ADAMTS10, HSPA8, SCN10A, DMAC1, SV2A, HSFX1, TNFAIP1, TOX4, EHD3, TRAPPC9, NRBF2, AP2M1, GNB1, ADD1, SCYL1, ADAT1, TPK1, CACNG7, MED8, SPDEF, LRRK1, DMAC2, PELI3,
POLR3A, MAD1L1, DUX4L15, TTLL11, CNOT8, RSPH3, BICDL2, TNFRSF4, TNPO2, TMEM192, RAPGEF2, VRK3, PF4, PITRM1, ATF2, CHMP4B, DDX41, TICAM1, ARG1, UBL7, NAA11, IL17D, SHROOM2, FECH, GATB,
PRKAR1B, PGBD4, MUCL1, COG8, SKIDA1, BICD2, TRMT2B, STXBP1, NOMO2, RRM2, SPRY4, SPATA22, TRAP1, TRIM37, VPS26B, PAK1, PEX5, ADAP1, MCOLN1, PPME1, DIRAS2, TNNT3, DNAJA2, CDC42EP5, OPCML,
LOC200726, CERS6, PPP2CB, PRTN3, NDUFB5, MAGI3, MAL2, MARS1, CASP14, BMS1P12, CYTH3, PINK1, TM6SF1, RFPL3S, VPS39, ACACA, CFHR4, SPC24, TARS2, LRRC20, PIK3R1, ANGPTL8, EXT2, COQ7, RCOR2,
ENTPD6, LRATD1, ENDOV, CSHL1, TUBA4B, MRPS30, SMYD5, MOAP1, SAPCD2, NICN1, TIMM17A, DLST, SIK2, MED31

Low expression (486):
RPLP1, MICB, KLHDC10, KIF20A, ZNF580, LOC100132977, PATE3, AQP8, OTOP2, TCIRG1, VAX2, B3GNT5, DUS3L, ASB4, PIGC, TMEM88, NEDD4, TRAIP, ALG8, NRROS, CDPF1, CD151, CARF, HEXA-AS1, NXT1,
WFDC10A, WEE2-AS1, CCT8L2, FSCB, DCDC2B, IL18, GDF15, ZNF345, EIF2S3, TBX19, SNAPC1, SINHCAF, DHX40, ACOT12, SENP7, S100A8, GPBAR1, CATSPERT, BORA, C5AR1, THAP5, NR6A1, ZDHHC15, SFPQ, ANP32E,
CYP3A43, DDX52, TRAM1, OR2B2, SEC23IP, KRTAP9-2, ODR4, MS4A4A, MAB21L2, C1orf94, H6PD, KLF14, C9orf85, RP2, TMEM209, BTN3A1, KCNJ5-AS1, SLC46A3, PCMTD2, NRL, KCNJ13, GALNT3, NEDD1, EGFL8, COL8A1,
CD2AP, SMR3A, KRTAP4-11, HAP1, CNTLN, FOXR1, IKZF5, PCGF2, RPP38, GINS3, HERC2P4, TRA2A, ZNF443, TOGARAM2, AGBL3, UGT2B17, IL6ST, DNAAF8, B4GALT1, TK2, LOC100130093, A2ML1, LOC729222, OR6C65, CFAP97,
ASPN, KRTAP9-8, RPL27A, TRPM5, PTGER2, OR6X1, OR1J4, CIDEB, NIBAN1, NCR2, MTMR9LP, ZNF766, PDCD4, CLEC2B, RNU12-2P, LRP6, HMGA2, ZP1, TPT1, LOC646870, ANKRD36BP1, NCBP1, LDHAL6A, LENG8, PLG,
TXLNG, IFT74, ESF1, MS4A7, MYLK3, TMED7, CENPU, VASP, ZNF174, FAIM, GPER1, TMA7, AOC3, PARD6G, STGC3, USP15, SOAT1, CASP4, USP37, SNRNP48, SPPL2C, DST, DOP1A, TRIM64EP, MC5R,
KRT78, SLC46A1, BCLAF3, UFM1, IQCF2, THRAP3, ZNF438, SSR1, ACBD3, CHD9, HLA-K, ARHGEF39, PROKR1, MED14, KRABD1, IRAK4, PUS10, ASCC3, MIR4453HG, HPX-2, ITM2B, CASS4, ZFP90, RGS9, ESM1,
LOC389834, CXCL1, AVP, LOC100128843, AFDN, TPM2, STKLD1, C19orf18, RUNX2, EFCAB12, LIMS3, ATP2A1, TPT1-AS1, LINC00921, NID1, MFRP, ADAMTSL4-AS1, SNRPF, LIG3, TMSB15A, TNRC6A, PHC3, GINS4, DPH6, ZNF705D,
LINC00312, FCGR2B, MAFIP, ARSD, WFDC21P, CLEC4A, GLTPD2, DNAJB11, FAM3B, PIGA, ATXN7, CLEC1A, MGC70870, GIPR, UBOX5, C4A, HCG4B, FLJ37035, SPACA3, PGGT1B, PDCD1, R3HDML, PRSS58, MYL9, TTC7A,
LOC390760, PLSCR3, GOLGA4, FKTN, ZBTB37, PRX, WDR89, CARD6, KANSL1, RORC, SHQ1, OR52N2, SERPINA6, GJA4, ZNF114, NSUN2, TAS1R1, MARCO, OSBPL11, CHST4, TTR, FZD7, ACTG2, SNAP23, LOC157562,
DENND2C, RASSF10, LOC728100, SLC22A1, TCAIM, CCL15, SLC35F5, INHBA, KIF20B, ANPEP, TPH1, LOC732272, EML4, SOX7, RRAD, OR51S1, SLED1, SLC10A5, RWDD4, TIGD6, COXFA4L2, ZBTB49, LOC646938, FLJ37201, C10orf67,
GPX2, OTULINL, RPL23AP53, SLC22A4, CIBAR2, ITGA7, GOLGA8J, EIF5AL1, APOBEC3F, NUF2, LIMK2, ZNF788P, SCTR, SVIL, AK8, ANGPT1, PRXL2C, HLA-DRA, PLA2G4E, RBPMS, VAMP5, RPS28, TEDAR, CKS1BP6, PLBD1,
IVL, RBM3, AXL, NME4, DARS2, LINC00626, S1PR3, PRRX1, DNASE1, ANXA2R, LOC729088, LRCH2, KRTAP5-8, ARID3B, GPX7, CELA2B, LOC644762, LCE6A, IQGAP2, LYAR, ACO1, NUFIP2, ZNF502, BEST4, CFAP126,
RAD17, RPL23AP82, NME3, UFD1, HPSE, TSPAN11, LOC728673, WDR5B, WDR44, MIR17HG, ZFYVE26, MSH5, MYL12A, KRTAP5-9, CYP4B1, INVS, PODN, HRC, OR52R1, RRN3P2, HEYL, GXYLT1, JUND, LARP7, ZNF107,
PKLR, C1orf226, CGB5, PROCR, SYF2, CHIA, TFDP2, MYADM, MIB2, CCDC142, ZNF688, SFRP4, C6orf118, CSDC2, LIMD1, CSNK1A1, PTGES2-DT, GPR139, COL6A6, COL14A1, ZNF569, EIF3H, LTBR, SNRPD3, RABGAP1L,
ASB9, CARD8, MCRIP2, IL1B, ALDOB, DNHD1, TOPORS, AP4E1, MTMR11, BTG2, TRIP10, IRF8, SREK1, AIM2, ADAM12, LOC644794, SLC25A53, MS4A6A, LYSET, SRSF3, NKAPD1, ATP6V0E2-AS1, METTL4, C11orf96, MLH3,
RUFY3, PTPN21, IGF2BP2, ZNF227, CLEC12A, IGFL3, LINC02381, RNF222, ASB12, NFYC-AS1, RPL14, MAML3, HOXD8, AK9, HK2, MAPT-AS1, NUDT19, ITGBL1, POC5, LENEP, LRRC17, DERL3, GPR85, ZNF577, SPMIP4,
CFI, HLA-DMA, ZNF761, C15orf62, ZIC4, IL27, NPM1, MPLKIP, CCDC185, PRIMPOL, FAM76A, KRTAP9-4, CAPS, NET1, ZC3H13, SPATA6L, RETNLB, CHMP4C, POLI, HLTF, CDH26, FHIP2B, CCDC66, DNAJC9, RSU1,
ACKR4, DNAJB7, NBPF15, FOXD1, CD46, RAP1B, FLVCR1-DT, STT3A, COL8A2, ITGB2, PPP1R8, G6PC1, BRAT1, TROAP, IL15, CFAP300, SAPCD1, RASGRP4, SKA3, UBE2G2, SPINK8, FKBP14, LINGO3, ERAS, SERPINA1,
SPATA31J1, CKS1B, FNBP4, IGDCC4, CCDC97, SYK, NEUROG2, LETM2, S100A11, PPIL1, RASL12

Set: angular gyrus, right, superior bank of gyrus
